Organism: Homo sapiens
Source: Probes & Drugs

Targets (7):
- GRIN1 (glutamate ionotropic receptor NMDA type subunit 1): biochemical pActivity 6.42
- GRIN2A (glutamate ionotropic receptor NMDA type subunit 2A): biochemical pActivity 6.42
- GRIN2B (glutamate ionotropic receptor NMDA type subunit 2B): biochemical pActivity 6.42
- GRIN2C (glutamate ionotropic receptor NMDA type subunit 2C): biochemical pActivity 6.42
- GRIN2D (glutamate ionotropic receptor NMDA type subunit 2D): biochemical pActivity 6.42
- GRIN3A (glutamate ionotropic receptor NMDA type subunit 3A): biochemical pActivity 6.42
- GRIN3B (glutamate ionotropic receptor NMDA type subunit 3B): biochemical pActivity 6.42

Compound: PD216819
